Organism: Homo sapiens
Source: Harmonizome dataset GeneRIF Biological Term Annotations
Set type: biological term
Association: gene-biological term associations from literature-supported statements describing functions of genes
Measurement: association by literature curation

Genes (8):
METAP1, ANPEP, RNPEP, ERAP2, ERAP1, METAP2, LNPEP, ENPEP

Set: aminopeptidases
